Organism: Homo sapiens
Source: miEAA, miRWalk GO mature

microRNAs (74):
- hsa-let-7a-5p
- hsa-let-7b-5p
- hsa-let-7d
- hsa-let-7e-5p
- hsa-let-7g-5p
- hsa-miR-1-3p
- hsa-miR-103a-3p
- hsa-mir-106a
- hsa-mir-106b
- hsa-miR-106b-5p
- hsa-miR-107
- hsa-miR-10a-5p
- hsa-miR-10b-5p
- hsa-miR-1180-3p
- hsa-miR-122-5p
- hsa-miR-124-3p
- hsa-miR-126-3p
- hsa-miR-140-3p
- hsa-miR-141-3p
- hsa-miR-143-3p
- hsa-miR-144-3p
- hsa-miR-148b-3p
- hsa-miR-155-5p
- hsa-miR-16-5p
- hsa-miR-17-3p
- hsa-miR-17-5p
- hsa-miR-181a-5p
- hsa-miR-181b-5p
- hsa-miR-181c-5p
- hsa-miR-181d-5p
- hsa-miR-18a-3p
- hsa-miR-18a-5p
- hsa-miR-193b-3p
- hsa-miR-195-5p
- hsa-miR-196a-5p
- hsa-miR-199a-3p
- hsa-miR-199a-5p
- hsa-miR-19a-3p
- hsa-miR-19b-3p
- hsa-miR-204-5p
- hsa-miR-20a-5p
- hsa-miR-21-5p
- hsa-miR-212-3p
- hsa-miR-214-3p
- hsa-miR-216a-5p
- hsa-miR-217-5p
- hsa-miR-22-3p
- hsa-miR-221-3p
- hsa-miR-222-3p
- hsa-miR-23a-3p
- hsa-miR-23b-3p
- hsa-miR-26a-5p
- hsa-miR-26b-5p
- hsa-miR-296-3p
- hsa-miR-29a-3p
- hsa-miR-29b-3p
- hsa-miR-324-5p
- hsa-miR-331-3p
- hsa-miR-335-5p
- hsa-miR-378a-3p
- hsa-miR-421
- hsa-miR-425-3p
- hsa-miR-484
- hsa-miR-494-3p
- hsa-miR-519a-3p
- hsa-miR-519c-3p
- hsa-miR-519d-3p
- hsa-miR-615-3p
- hsa-miR-622
- hsa-miR-744-5p
- hsa-miR-802
- hsa-miR-92a-3p
- hsa-miR-93-5p
- hsa-miR-96-5p

microRNA set: GO0035176 social behavior
